Organism: Danio rerio
Source: Gene Ontology annotations
Aspect: biological process
Evidence codes: IBA biological aspect of ancestor

Genes annotated directly (2):
- myh7 (myosin heavy chain 7): involved in, IBA
- myh7l (myosin heavy chain 7-like): involved in, IBA

GO term: muscle filament sliding
The sliding of actin thin filaments and myosin thick filaments past each other in muscle contraction. This involves a process of interaction of myosin located on a thick filament with actin located on a thin filament. During this process ATP is split and forces are generated.
Identifier: GO:0030049
Parent terms: is a actin-myosin filament sliding; part of muscle contraction
